UTP biosynthetic process
Mus musculus, Gene Ontology annotations

The chemical reactions and pathways resulting in the formation of UTP, uridine (5'-)triphosphate.

Identifier: GO:0006228
Synonyms: UTP anabolism; UTP biosynthesis; UTP formation; UTP synthesis
Parent terms: is a nucleoside triphosphate biosynthetic process; is a pyrimidine ribonucleoside triphosphate biosynthetic process; is a pyrimidine ribonucleotide biosynthetic process; is a UTP metabolic process
Aspect: biological process
Evidence codes: IEA electronic annotation; ISO sequence orthology

Genes annotated directly (1):
- Cad (carbamoyl-phosphate synthetase 2, aspartate transcarbamylase, and dihydroorotase): involved in, ISO; IEA

Genes annotated directly: involved in, IEA (8):
- Nme1 (NME/NM23 nucleoside diphosphate kinase 1)
- Nme2 (NME/NM23 nucleoside diphosphate kinase 2)
- Nme3 (NME/NM23 nucleoside diphosphate kinase 3)
- Nme4 (NME/NM23 nucleoside diphosphate kinase 4)
- Nme5 (NME/NM23 family member 5)
- Nme6 (NME/NM23 nucleoside diphosphate kinase 6)
- Nme7 (NME/NM23 family member 7)
- Nme9 (NME/NM23 family member 9)
